GO0032851 positive regulation of rab gtpase activity
Homo sapiens, miEAA, miRWalk GO mature

microRNAs (10):
hsa-let-7d, hsa-let-7e, hsa-miR-1-3p, hsa-miR-1296-5p, hsa-miR-149-5p, hsa-miR-151a-5p, hsa-miR-19b-3p, hsa-miR-26b-5p, hsa-miR-324-5p, hsa-miR-373-3p
